Organism: Aspergillus nidulans FGSC A4
Source: Gene Ontology annotations
Aspect: cellular component
Evidence codes: IEA electronic annotation

Genes annotated directly (1):
- ANIA_03061 (AAA family ATPase VPS4): part of, IEA

GO term: ESCRT IV complex
An ESCRT complex that has AAA-ATPase activity and is involved in ESCRT-mediated intralumenal vesicle formation and the final stages of cytokinesis. The complex catalyzes disassembly of the ESCRT III filament around the neck of the budding vesicle in an ATP-driven reaction, resulting in membrane scission and recycling of the ESCRT III components back to the cytosol. In yeast, it is formed by the AAA ATPase Vps4 and its cofactor Vta1.
Identifier: GO:1990621
Synonyms: ESCRT-IV
Parent terms: is a ESCRT complex; is a membrane protein complex; is a ATPase complex; part of endosome membrane
